Organism: Xenopus laevis
Source: Alliance of Genome Resources disease annotations
Evidence codes: IEA electronic annotation

Associated genes (4):
- cysltr1.L (cysteinyl leukotriene receptor 1 L homeolog): implicated via orthology, IEA based on CYSLTR1 (Hsa)
- cxcl8a.S (C-X-C motif chemokine ligand 8a gene 1 S homeolog): marker via orthology, IEA based on CXCL8 (Hsa)
- cxcl8a.L (C-X-C motif chemokine ligand 8a gene 1 L homeolog): marker via orthology, IEA based on CXCL8 (Hsa)
- cysltr1.S (cysteinyl leukotriene receptor 1 S homeolog): implicated via orthology, IEA based on CYSLTR1 (Hsa)

Further genes annotated to more specific terms (4):
- il1b.L (interleukin 1 beta L homeolog)
- il1b.S (interleukin 1 beta S homeolog)
- mpo.L (myeloperoxidase L homeolog)
- mpo.S (myeloperoxidase S homeolog)

Disease: acute asthma
An asthma that is characterized by severe and sudden onset of increasing wheezing, airways closing, smooth muscle contraction, mucus plugging and lower airway edema that may be reversible upon treatment.
Identifier: DOID:0080810
Parent terms: is a asthma
Child terms with annotated genes: status asthmaticus (4)
